Organism: Homo sapiens
Source: Harmonizome dataset Phosphosite Textmining Biological Term Annotations
Set type: biological term
Association: protein-biological term associations by occurrence of biological term in abstracts of publications describing phosphosite on protein
Measurement: association by text-mining

Genes (69):
AKT1, AQP5, ATF1, BAD, BMX, BRAF, CDH1, CDKN1A, CDKN1B, CEBPB, CFL1, CRK, CRKL, CSF1R, CUX1, EGFR, EIF2S1, ELK1, ENOX2, ETS1, FGF2, FGFR2, FGFR4, FLT1, FOXO1,
FYN, GSK3A, GSK3B, GTF2I, INSR, ITGB3, JUN, KRAS, LATS2, LRATD1, MAP2K1, MAP2K2, MAPK1, MAPK3, MAPK8, MAPT, MCTS1, MOS, MYC, NFATC4, NTRK1, OAZ2, PA2G4, PAK4, PITPNA,
PITPNB, PPARG, PTK2, PTPRA, RACGAP1, RAF1, RELA, RET, SGK1, SHC1, SOCS3, SPHK1, SRC, SRF, STAT3, STIP1, STK17B, TP53, VCP

Gene set: nih3t3
